GO term: regulation of miRNA-mediated gene silencing
Species: Drosophila melanogaster
Database: Gene Ontology annotations
Description: A process that modulates the rate, frequency, or extent of the downregulation of gene expression through the action of microRNAs (miRNAs).
Identifier: GO:0060964
Synonyms: regulation of gene silencing by microRNA; regulation of gene silencing by miRNA
Parent terms: is a regulation of post-transcriptional gene silencing by regulatory ncRNA
Regulates: regulates miRNA-mediated post-transcriptional gene silencing
Child terms with annotated genes: negative regulation of miRNA-mediated gene silencing (9); positive regulation of miRNA-mediated gene silencing (2)
Aspect: biological process
Evidence codes: IEA electronic annotation

Genes annotated directly (1):
- mael (maelstrom): involved in, IEA

Further genes annotated to more specific terms (11):
- Tailor (tailor)
- Mov10 (Mov10 RISC complex RNA helicase)
- EloB (Elongin B)
- Rox8 (Rox8)
- UbcE2M (NEDD8-conjugating enzyme UbcE2M)
- lin-28 (lin-28)
- CG11342 (uncharacterized protein)
- Dora (Dorado)
- lncRNA:marge (long non-coding RNA:marge)
- EloC (Elongin C)
- Cul3 (Cullin 3)
